Gene list: DG(20:2(11Z,14Z)/20:4(8Z,11Z,14Z,17Z)/0:0)
Species: Homo sapiens
Database: Harmonizome dataset HMDB Metabolites of Enzymes
Link: http://www.hmdb.ca/metabolites/HMDB07432
Set type: metabolite
Association: protein-metabolite associations by manual literature curation
Measurement: association by literature curation

Genes (120):
- PLPP2 (phospholipid phosphatase 2)
- PITPNM1 (phosphatidylinositol transfer protein membrane associated 1)
- CDC42BPG (CDC42 binding protein kinase gamma)
- ARHGAP29 (Rho GTPase activating protein 29)
- RAPGEF2 (Rap guanine nucleotide exchange factor 2)
- ARAF (A-Raf proto-oncogene, serine/threonine kinase)
- VAV1 (vav guanine nucleotide exchange factor 1)
- LIPF (lipase F, gastric type)
- PLCE1 (phospholipase C epsilon 1)
- AKAP13 (A-kinase anchoring protein 13)
- TRPC6 (transient receptor potential cation channel subfamily C member 6)
- DGAT2L6 (diacylglycerol O-acyltransferase 2 like 6)
- CIT (citron rho-interacting serine/threonine kinase)
- PLCG2 (phospholipase C gamma 2)
- PRKCH (protein kinase C eta)
- VAV3 (vav guanine nucleotide exchange factor 3)
- CDC42BPA (CDC42 binding protein kinase alpha)
- PDZD8 (PDZ domain containing 8)
- CHN2 (chimerin 2)
- DGKG (diacylglycerol kinase gamma)
- PNLIPRP3 (pancreatic lipase related protein 3)
- DGKI (diacylglycerol kinase iota)
- PRKD3 (protein kinase D3)
- ROCK1 (Rho associated coiled-coil containing protein kinase 1)
- PGS1 (phosphatidylglycerophosphate synthase 1)
- LIPC (lipase C, hepatic type)
- RASSF1 (Ras association domain family member 1)
- PRKD2 (protein kinase D2)
- PLCH1 (phospholipase C eta 1)
- MYO9B (myosin IXB)
- CDS2 (CDP-diacylglycerol synthase 2)
- DAGLB (diacylglycerol lipase beta)
- PLEKHM3 (pleckstrin homology domain containing M3)
- PNLIP (pancreatic lipase)
- PRKCI (protein kinase C iota)
- RASGRP1 (RAS guanyl releasing protein 1)
- MOGAT3 (monoacylglycerol O-acyltransferase 3)
- CDS1 (CDP-diacylglycerol synthase 1)
- STAC3 (SH3 and cysteine rich domain 3)
- RACGAP1 (Rac GTPase activating protein 1)
- STAC (SH3 and cysteine rich domain)
- DAGLA (diacylglycerol lipase alpha)
- ARHGEF28 (Rho guanine nucleotide exchange factor 28)
- PLEKHM1P1 (pleckstrin homology and RUN domain containing M1 pseudogene 1)
- AWAT1 (acyl-CoA wax alcohol acyltransferase 1)
- DGKA (diacylglycerol kinase alpha)
- PLCZ1 (phospholipase C zeta 1)
- DGKH (diacylglycerol kinase eta)
- RASSF5 (Ras association domain family member 5)
- DGKQ (diacylglycerol kinase theta)
- CHPT1 (choline phosphotransferase 1)
- PLCD4 (phospholipase C delta 4)
- PRKCB (protein kinase C beta)
- SGMS1 (sphingomyelin synthase 1)
- PNPLA2 (patatin like domain 2, triacylglycerol lipase)
- DGKB (diacylglycerol kinase beta)
- RASGRP3 (RAS guanyl releasing protein 3)
- DGKK (diacylglycerol kinase kappa)
- TRPC7 (transient receptor potential cation channel subfamily C member 7)
- DGKD (diacylglycerol kinase delta)
- SNTG1 (syntrophin gamma 1)
- DGKZ (diacylglycerol kinase zeta)
- SGMS2 (sphingomyelin synthase 2)
- PRKCG (protein kinase C gamma)
- PLCB2 (phospholipase C beta 2)
- PLCB3 (phospholipase C beta 3)
- RASGRP2 (RAS guanyl releasing protein 2)
- PLCB4 (phospholipase C beta 4)
- PLPP3 (phospholipid phosphatase 3)
- CEL (carboxyl ester lipase)
- DGAT1 (diacylglycerol O-acyltransferase 1)
- PRKCZ (protein kinase C zeta)
- PCYT1A (phosphate cytidylyltransferase 1A, choline)
- GMIP (GEM interacting protein)
- PRKCA (protein kinase C alpha)
- PLPP1 (phospholipid phosphatase 1)
- UNC13B (unc-13 homolog B)
- PLCH2 (phospholipase C eta 2)
- PLCD3 (phospholipase C delta 3)
- PNLIPRP2 (pancreatic lipase related protein 2 (gene/pseudogene))
- ARHGEF2 (Rho/Rac guanine nucleotide exchange factor 2)
- RAF1 (Raf-1 proto-oncogene, serine/threonine kinase)
- PNLIPRP1 (pancreatic lipase related protein 1)
- LIPE (lipase E, hormone sensitive type)
- PLEKHM1 (pleckstrin homology and RUN domain containing M1)
- UNC13C (unc-13 homolog C)
- ARHGAP45 (Rho GTPase activating protein 45)
- DGAT2 (diacylglycerol O-acyltransferase 2)
- CDC42BPB (CDC42 binding protein kinase beta)
- ROCK2 (Rho associated coiled-coil containing protein kinase 2)
- KSR1 (kinase suppressor of ras 1)
- STAC2 (SH3 and cysteine rich domain 2)
- MOGAT2 (monoacylglycerol O-acyltransferase 2)
- CDIPT (CDP-diacylglycerol--inositol 3-phosphatidyltransferase)
- DGKE (diacylglycerol kinase epsilon)
- PRKCD (protein kinase C delta)
- LIPG (lipase G, endothelial type)
- PLCG1 (phospholipase C gamma 1)
- VAV2 (vav guanine nucleotide exchange factor 2)
- GAL3ST1 (galactose-3-O-sulfotransferase 1)
- CHN1 (chimerin 1)
- AGK (acylglycerol kinase)
- DEF8 (differentially expressed in FDCP 8 homolog)
- TRPC3 (transient receptor potential cation channel subfamily C member 3)
- RASGRP4 (RAS guanyl releasing protein 4)
- PNPLA4 (patatin like domain 4, phospholipase and triacylglycerol lipase)
- MOGAT1 (monoacylglycerol O-acyltransferase 1)
- AWAT2 (acyl-CoA wax alcohol acyltransferase 2)
- PNPLA3 (patatin like domain 3, 1-acylglycerol-3-phosphate O-acyltransferase)
- UNC13A (unc-13 homolog A)
- KSR2 (kinase suppressor of ras 2)
- MYO9A (myosin IXA)
- PRKCQ (protein kinase C theta)
- PLCB1 (phospholipase C beta 1)
- PRKD1 (protein kinase D1)
- BRAF (B-Raf proto-oncogene, serine/threonine kinase)
- PLCD1 (phospholipase C delta 1)
- LPL (lipoprotein lipase)
- TNS2 (tensin 2)
- PRKCE (protein kinase C epsilon)
